Organism: Homo sapiens
Source: miEAA, miRWalk GO mature

microRNAs (57):
- hsa-let-7e-5p
- hsa-miR-193b-3p
- hsa-miR-181b-5p
- hsa-miR-124-3p
- hsa-miR-16-5p
- hsa-miR-23b-3p
- hsa-miR-186-5p
- hsa-miR-335-5p
- hsa-miR-125b-5p
- hsa-miR-128-3p
- hsa-miR-204-5p
- hsa-miR-32-5p
- hsa-miR-7-5p
- hsa-miR-320a-3p
- hsa-miR-1-3p
- hsa-miR-17-5p
- hsa-miR-34a-5p
- hsa-miR-331-3p
- hsa-miR-28-5p
- hsa-miR-744-5p
- hsa-miR-34c-5p
- hsa-miR-20a-5p
- hsa-miR-296-3p
- hsa-miR-10b-5p
- hsa-miR-98-5p
- hsa-miR-135b-5p
- hsa-miR-197-3p
- hsa-miR-133b
- hsa-miR-130a-3p
- hsa-miR-484
- hsa-miR-181a-3p
- hsa-miR-34b-3p
- hsa-miR-92a-3p
- hsa-miR-30c-5p
- hsa-miR-505-5p
- hsa-miR-106a-5p
- hsa-miR-222-3p
- hsa-miR-10a-5p
- hsa-miR-324-3p
- hsa-miR-30b-5p
- hsa-let-7f-5p
- hsa-miR-145-5p
- hsa-miR-21-5p
- hsa-miR-340-3p
- hsa-miR-221-3p
- hsa-miR-941
- hsa-miR-103a-3p
- hsa-miR-1229-3p
- hsa-miR-215-5p
- hsa-let-7a-5p
- hsa-miR-155-5p
- hsa-miR-424-5p
- hsa-miR-137-3p
- hsa-miR-107
- hsa-miR-26b-5p
- hsa-miR-192-5p
- hsa-miR-25-3p

microRNA set: GO0045595 regulation of cell differentiation
